Organism: Mus musculus
Source: miEAA, GO Annotations indirect mature

microRNAs (52):
- mmu-let-7b-5p
- mmu-miR-100-5p
- mmu-miR-136-5p
- mmu-miR-148a-3p
- mmu-miR-148b-3p
- mmu-miR-149-5p
- mmu-miR-152-3p
- mmu-miR-15a-5p
- mmu-miR-181a-5p
- mmu-miR-1960
- mmu-miR-19b-3p
- mmu-miR-204-5p
- mmu-miR-216a-5p
- mmu-miR-216b-5p
- mmu-miR-223-3p
- mmu-miR-24-3p
- mmu-miR-26a-5p
- mmu-miR-301b-3p
- mmu-miR-3082-3p
- mmu-miR-30e-5p
- mmu-miR-324-3p
- mmu-miR-329-3p
- mmu-miR-339-5p
- mmu-miR-340-5p
- mmu-miR-34b-5p
- mmu-miR-362-3p
- mmu-miR-3969
- mmu-miR-425-5p
- mmu-miR-451a
- mmu-miR-466d-5p
- mmu-miR-466f-3p
- mmu-miR-466i-3p
- mmu-miR-466i-5p
- mmu-miR-466k
- mmu-miR-466l-5p
- mmu-miR-466m-3p
- mmu-miR-466n-3p
- mmu-miR-466n-5p
- mmu-miR-466o-3p
- mmu-miR-466q
- mmu-miR-541-5p
- mmu-miR-574-5p
- mmu-miR-592-5p
- mmu-miR-669n
- mmu-miR-676-3p
- mmu-miR-677-5p
- mmu-miR-758-3p
- mmu-miR-760-5p
- mmu-miR-7b-5p
- mmu-miR-9-5p
- mmu-miR-99a-5p
- mmu-miR-99b-5p

microRNA set: ionotropic glutamate receptor activity (GO:0004970)
